Organism: Homo sapiens
Source: Human Phenotype Ontology gene annotations

Genes with this phenotype in their diseases (1):
- ACTA2 (actin alpha 2, smooth muscle): multisystemic smooth muscle dysfunction syndrome (OMIM:613834, 2/5)

Phenotype: Brachiocephalic artery aneurysm
An abnormal widening (dilatation) of the brachiocephalic artery
Identifier: HP:0034324
Synonyms: Dilatated brachiocephalic artery; Innominate artery aneurysm
Parent terms: is a Vascular dilatation
